# DPF2 (double PHD fingers 2) (part 6 of 7)

Organism: Homo sapiens
Source: GTRD 20.06
Method: at least one ChIP-seq meta-cluster of the factor in the promoter, -1000 to +100 bp from the transcription start site

Bound genes, continued:
PDE1A, PDE1B, PDE2A, PDE2A-AS1, PDE3A, PDE3B, PDE4A, PDE4B, PDE4C, PDE4D, PDE4D-AS1, PDE4DIP, PDE5A, PDE6D, PDE6G, PDE7A, PDE7B, PDE7B-AS1, PDE8A, PDE8B, PDF, PDGFA, PDGFA-DT, PDGFB, PDGFC,
PDGFD, PDGFRA, PDGFRB, PDGFRL, PDHA1, PDHA1P1, PDHB, PDHX, PDIA2, PDIA3, PDIA4, PDIA5, PDIA6, PDIK1L, PDK1, PDK2, PDK3, PDLIM1, PDLIM2, PDLIM3, PDLIM4, PDLIM5, PDLIM7, PDP1, PDP2,
PDPK1, PDPR, PDPR2P, PDRG1, PDS5A, PDS5B, PDSS1, PDSS2, PDXDC1, PDXDC2P, PDXDC2P-NPIPB14P, PDXK, PDXP, PDXP-DT, PDYN-AS1, PDZD11, PDZD2, PDZD4, PDZD7, PDZD8, PDZD9, PDZRN3, PEA15, PEAK1, PEAK3,
PEAR1, PEBP1, PEBP4, PEBP4-AS1, PECAM1, PECR, PEDS1, PEDS1-UBE2V1, PEF1, PELATON, PELI1, PELI2, PELI3, PELP1, PELP1-DT, PEMT, PEPD, PER1, PER2, PER3, PERP, PES1, PET100, PET117, PEX1,
PEX10, PEX11B, PEX11G, PEX12, PEX13, PEX14, PEX16, PEX19, PEX2, PEX26, PEX3, PEX39, PEX5, PEX5L, PEX5L-AS2, PEX6, PFAS, PFDN1, PFDN2, PFDN4, PFDN4P1, PFDN5, PFKFB2, PFKFB3, PFKFB3-AS1,
PFKFB4, PFKL, PFKM, PFKP, PFN1, PFN2, PFN4, PGA3, PGAM1, PGAM2, PGAM5, PGAP1, PGAP2, PGAP4, PGAP6, PGBD1, PGBD2, PGBD4, PGBD5, PGC, PGD, PGDP1, PGF, PGGHG, PGGT1B,
PGK1, PGLS, PGLS-DT, PGLYRP2, PGM1, PGM2, PGM2L1, PGM3, PGM5P2, PGP, PGPEP1, PGRMC1, PGRMC2, PGS1, PHACTR1, PHACTR2, PHACTR3, PHACTR4, PHAF1, PHAX, PHB1, PHB2, PHC1, PHC2, PHC3,
PHETA1, PHEX, PHF1, PHF11, PHF12, PHF13, PHF19, PHF2, PHF20, PHF20L1, PHF21A, PHF21B, PHF23, PHF24, PHF3, PHF5A, PHF6, PHF7, PHF8, PHGDH, PHGR1, PHIP, PHKA1, PHKA2, PHKB,
PHKG1, PHKG2, PHLDA1, PHLDA2, PHLDA3, PHLDB1, PHLDB2, PHLDB3, PHLPP1, PHLPP2, PHOSPHO1, PHOSPHO2, PHOX2A, PHPT1, PHRF1, PHTF1, PHTF2, PHYH, PHYHIP, PHYHIPL, PHYKPL, PI16, PI3, PI4K2A, PI4KA,
PI4KB, PIANP, PIAS1, PIAS2, PIAS3, PIAS4, PIBF1, PICALM, PICART1, PICSAR, PIDD1, PIERCE1, PIERCE2, PIEZO1, PIEZO2, PIF1, PIGB, PIGBOS1, PIGC, PIGF, PIGG, PIGH, PIGL, PIGM, PIGN,
PIGO, PIGO-AS1, PIGP, PIGQ, PIGT, PIGU, PIGV, PIGW, PIGX, PIGZ, PIH1D1, PIH1D2, PIK3AP1, PIK3C2A, PIK3C2B, PIK3C2G, PIK3C3, PIK3CA, PIK3CA-DT, PIK3CB, PIK3CD, PIK3CD-AS1, PIK3CD-AS2, PIK3CG, PIK3IP1,
PIK3R1, PIK3R2, PIK3R3, PIK3R4, PIK3R5, PIK3R5-DT, PIK3R6, PIKFYVE, PILRA, PIM1, PIM2, PIM3, PIMREG, PIN1, PIN1-DT, PIN4, PINK1, PINX1, PIP4K2A, PIP4K2B, PIP4K2C, PIP4P1, PIP4P2, PIP5K1B, PIP5K1C,
PIP5KL1, PIPOX, PIR, PIRAT1, PISD, PISRT1, PITHD1, PITPNA-AS1, PITPNB, PITPNC1, PITPNM1, PITPNM2, PITPNM2-AS1, PITX1, PITX1-AS1, PITX3, PIWIL2, PJA1, PJA2, PJVK, PKD1, PKD1L1, PKD1L2, PKD1P6, PKD2,
PKD2L2, PKDCC, PKIA, PKIB, PKIG, PKLR, PKM, PKMP3, PKMYT1, PKN1, PKN2, PKN2-AS1, PKN3, PKNOX1, PKP2, PKP3, PKP4, PKP4-AS1, PLA2G12A, PLA2G15, PLA2G1B, PLA2G2C, PLA2G2D, PLA2G4A, PLA2G4B,
PLA2G4C, PLA2G4D, PLA2G6, PLA2R1, PLAA, PLAAT1, PLAAT3, PLAAT4, PLAAT5, PLAC8, PLAC9, PLAC9P1, PLAG1, PLAGL1, PLAGL2, PLAT, PLAU, PLAUR, PLB1, PLBD1, PLBD2, PLCB2, PLCB3, PLCB4, PLCD1,
PLCD3, PLCD4, PLCG1, PLCG1-AS1, PLCH1, PLCL1, PLCL2, PLCXD1, PLCXD2, PLCZ1, PLD1, PLD2, PLD3, PLD4, PLD6, PLEC, PLEK, PLEKHA1, PLEKHA2, PLEKHA3, PLEKHA4, PLEKHA5, PLEKHA6, PLEKHA7, PLEKHA8,
PLEKHA8P1, PLEKHB1, PLEKHB2, PLEKHF2, PLEKHG1, PLEKHG2, PLEKHG3, PLEKHG4, PLEKHG4B, PLEKHG5, PLEKHG7, PLEKHH1, PLEKHH2, PLEKHH3, PLEKHJ1, PLEKHM1, PLEKHM1P1, PLEKHM2, PLEKHM3, PLEKHN1, PLEKHO1, PLEKHO2, PLGRKT, PLIN1, PLIN2,
PLIN3, PLK1, PLK2, PLK3, PLK4, PLK5, PLLP, PLOD1, PLOD3, PLP2, PLPBP, PLPP1, PLPP3, PLPP5, PLPP6, PLPP7, PLPPR2, PLRG1, PLS1, PLS3, PLSCR1, PLSCR2, PLTP, PLVAP, PLXDC1,
PLXNA2, PLXNA4, PLXNB1, PLXNB2, PLXNB3, PLXNC1, PLXNC1-AS1, PLXND1, PMAIP1, PMCH, PMEL, PMEPA1, PMF1, PMF1-BGLAP, PMFBP1, PML, PMP22, PMPCA, PMPCB, PMS1, PMS2, PMS2CL, PMS2P3, PMS2P4, PMVK,
PNCK, PNISR, PNKD, PNKP, PNMA1, PNMA8C, PNMT, PNN-AS1, PNO1, PNOC, PNP, PNPLA1, PNPLA2, PNPLA3, PNPLA4, PNPLA6, PNPLA7, PNPLA8, PNPT1, PNRC1, PNRC1-DT, PNRC2, POC1A, POC1B-GALNT4, POC5,
PODNL1, PODXL, POFUT1, POFUT2, POFUT3, POFUT4, POGK, POGLUT1, POGLUT3, POGZ, POLA1, POLA2, POLB, POLD1, POLD2, POLD3, POLD4, POLDIP2, POLDIP3, POLE, POLE2, POLE3, POLE4, POLG, POLG-DT,
POLG2, POLH, POLI, POLK, POLL, POLM, POLN, POLQ, POLR1A, POLR1B, POLR1C, POLR1E, POLR1F, POLR1G, POLR1H, POLR1HASP, POLR2B, POLR2C, POLR2D, POLR2E, POLR2F-AS1, POLR2G, POLR2H, POLR2I, POLR2J,
POLR2J3-UPK3BL2, POLR2J4, POLR2L, POLR2M, POLR3A, POLR3B, POLR3C, POLR3D, POLR3E, POLR3F, POLR3G, POLR3GL, POLR3H, POLR3K, POLRMT, POM121, POM121C, POM121L2, POMGNT1, POMGNT2, POMP, POMT1, POMT2, POMZP3, PON2,
POP1, POP4, POP5, POP7, POPDC1, POPDC1-AS1, POPDC2, POPDC3, POR, PORCN, PORCN-DT, POT1, POU2AF1, POU2F1, POU2F2, POU2F3, POU3F1, POU3F2, POU6F1, POU6F2, POU6F2-AS1, PPA1, PPA2, PPAN, PPAN-P2RY11,
PPARA, PPARD, PPARG, PPARGC1A, PPARGC1B, PPAT, PPBP, PPCDC, PPCS, PPDPF, PPEF1, PPFIA1, PPFIA3, PPFIA4, PPFIBP1, PPFIBP2, PPHLN1, PPIA, PPIAP27, PPIAP46, PPIAP51, PPIB, PPIC, PPID, PPIE,
PPIEL, PPIF, PPIG, PPIH, PPIL1, PPIL3, PPIL4, PPIL6, PPIP5K2, PPL, PPM1A, PPM1B, PPM1D, PPM1E, PPM1F, PPM1G, PPM1H, PPM1J, PPM1K, PPM1K-DT, PPM1L, PPM1M, PPM1N, PPME1, PPOX,
PPP1CA, PPP1CB, PPP1CC, PPP1R10, PPP1R11, PPP1R12A, PPP1R12A-AS1, PPP1R12B, PPP1R12C, PPP1R13B, PPP1R13B-DT, PPP1R13L, PPP1R14A, PPP1R14B, PPP1R14B-AS1, PPP1R15A, PPP1R15B, PPP1R16A, PPP1R16B, PPP1R17, PPP1R18, PPP1R1B, PPP1R1C, PPP1R2, PPP1R21,
PPP1R27, PPP1R35, PPP1R35-AS1, PPP1R36, PPP1R37, PPP1R3A, PPP1R3B, PPP1R3D, PPP1R3E, PPP1R3F, PPP1R3G, PPP1R42, PPP1R7, PPP1R8, PPP1R9A, PPP1R9B, PPP2CA, PPP2CB, PPP2R1A, PPP2R1B, PPP2R2A, PPP2R2C, PPP2R2D, PPP2R3A, PPP2R3B,
PPP2R3C, PPP2R5A, PPP2R5B, PPP2R5C, PPP2R5CP, PPP2R5D, PPP2R5E, PPP3CA, PPP3CA-DT, PPP3CB, PPP3CB-AS1, PPP3CC, PPP3R1, PPP4C, PPP4R1, PPP4R2, PPP4R3A, PPP4R3B, PPP4R3B-DT, PPP4R4, PPP5C, PPP5D1P, PPP6R1, PPP6R2, PPP6R3,
PPRC1, PPT1, PPT2, PPT2-EGFL8, PPTC7, PPWD1, PQBP1, PRAC1, PRAC2, PRADC1, PRAM1, PRAME, PRAME-AS, PRAMENP, PRANCR, PRC1, PRCC, PRCP, PRDM1, PRDM10, PRDM10-DT, PRDM11, PRDM15, PRDM16, PRDM2,
PRDM4, PRDM5, PRDM6, PRDM7, PRDM8, PRDX1, PRDX2, PRDX3, PRDX4, PRDX5, PRDX6, PRDX6-AS1, PREB, PRECSIT, PRELID1, PRELID1P7, PRELID2, PRELID3A, PRELID3B, PRELID3BP4, PRELID3BP5, PREP, PREPL, PREX1, PRF1,
PRG2, PRH1, PRH1-PRR4, PRICKLE1, PRICKLE2-AS3, PRICKLE3, PRICKLE4, PRIM1, PRIM2, PRIMPOL, PRKAA1, PRKAB1, PRKAB1-AS1, PRKAB2, PRKACA, PRKACB, PRKAG1, PRKAG2, PRKAG2-AS2, PRKAR1A, PRKAR1B, PRKAR1B-AS1, PRKAR2A, PRKAR2A-AS1, PRKAR2B,
PRKCA, PRKCB, PRKCD, PRKCE, PRKCG, PRKCH, PRKCI, PRKCQ, PRKCQ-AS1, PRKCSH, PRKCZ, PRKCZ-DT, PRKD1, PRKD2, PRKD3, PRKD3-DT, PRKDC, PRKG2-AS1, PRKN, PRKRA, PRKRIP1, PRKX, PRLR, PRM3, PRMT1,
PRMT2, PRMT2IP, PRMT3, PRMT5, PRMT5-DT, PRMT6, PRMT7, PRMT8, PRMT9, PRNP, PRO1804, PROB1, PROCA1, PROCR, PRORP, PRORSD1P, PROS1, PROSER1, PROSER2, PROSER2-AS1, PROSER3, PROX1, PROX1-AS1, PRPF18, PRPF19,
PRPF3, PRPF31, PRPF38A, PRPF39, PRPF39-DT, PRPF4, PRPF40A, PRPF40B, PRPF6, PRPF8, PRPH, PRPS2, PRPSAP1, PRPSAP2, PRR11, PRR12, PRR13, PRR14, PRR14L, PRR15, PRR15L, PRR19, PRR25, PRR29, PRR29-AS1,
PRR3, PRR4, PRR5, PRR5-ARHGAP8, PRR5L, PRR7, PRRC1, PRRC2A, PRRC2B, PRRC2C, PRRG1, PRRG2, PRRG4, PRRT1, PRRT2, PRRT3, PRRT3-AS1, PRRT4, PRRX1, PRRX2, PRSS12, PRSS16, PRSS22, PRSS23, PRSS27,
PRSS30P, PRSS36, PRSS48, PRSS56, PRSS57, PRSS8, PRTFDC1, PRTG, PRTN3, PRUNE1, PRUNE2, PRX, PRXL2A, PRXL2B, PRXL2C, PSAP, PSAT1, PSCA, PSD, PSD2-AS1, PSD3, PSD4, PSEN1, PSEN2, PSENEN,
PSIP1, PSKH1, PSKH2, PSMA1, PSMA2, PSMA3-AS1, PSMA4, PSMA5, PSMA6, PSMA7, PSMB1, PSMB10, PSMB3, PSMB5, PSMB6, PSMB7, PSMB8, PSMB8-AS1, PSMB9, PSMC1, PSMC2, PSMC3, PSMC3IP, PSMC3P1, PSMC4,
PSMC5, PSMC6, PSMD1, PSMD11, PSMD12, PSMD13, PSMD14, PSMD14-DT, PSMD2, PSMD3, PSMD4, PSMD5, PSMD6, PSMD6-AS1, PSMD7, PSMD7-DT, PSMD8, PSMD9, PSME1, PSME2, PSME2P3, PSME3, PSME3IP1, PSME4, PSMF1,
PSMG1, PSMG2, PSMG3, PSMG3-AS1, PSMG4, PSORS1C1, PSPC1, PSPH, PSRC1, PSTK, PSTPIP1, PSTPIP2, PTAFR, PTBP1, PTBP2, PTBP3, PTCD1, PTCD2, PTCH1, PTCRA, PTDSS1, PTDSS2, PTEN, PTENP1, PTENP1-AS,
PTER, PTGDS, PTGER1, PTGER2, PTGER3, PTGER4, PTGER4P2-CDK2AP2P2, PTGES2, PTGES2-DT, PTGES3, PTGES3L, PTGES3L-AARSD1, PTGFRN, PTGIR, PTGR1, PTGR3, PTGS1, PTGS2, PTH1R, PTH2, PTHLH, PTK2, PTK2B, PTK6, PTK7,
PTMA, PTMS, PTOV1, PTOV1-AS1, PTP4A1, PTP4A2, PTP4A3, PTPA, PTPMT1, PTPN1, PTPN11, PTPN12, PTPN13, PTPN14, PTPN18, PTPN2, PTPN21, PTPN22, PTPN23, PTPN23-DT, PTPN3, PTPN4, PTPN6, PTPN7, PTPN9,
PTPRA, PTPRB, PTPRC, PTPRD, PTPRD-DT, PTPRE, PTPRF, PTPRG, PTPRG-AS1, PTPRH, PTPRJ, PTPRK, PTPRM, PTPRN, PTPRN2, PTPRO, PTPRQ, PTPRR, PTPRS, PTPRU, PTPRVP, PTRH2, PTRHD1, PTS, PTTG1,
PTTG1IP, PTX3, PUDP, PUF60, PUM1, PUM2, PUM3, PURA, PURB, PURPL, PUS1, PUS10, PUS3, PUS7, PUS7L, PUSL1, PVR, PVRIG, PVT1, PWP1, PWWP2A, PWWP3A, PXDC1, PXDN, PXK,
PXMP2, PXMP4, PXN, PXN-AS1, PXT1, PXYLP1, PYCARD, PYCARD-AS1, PYCR1, PYCR2, PYCR3, PYDC2, PYGB, PYGL, PYGM, PYGO1, PYGO2, PYHIN1, PYM1, PYROXD1, PYROXD2, PYURF, PYY2, QARS1, QDPR,
QKI, QNG1, QPCT, QPCTL, QRFP, QRICH1, QRSL1, QSER1, QSOX1, QSOX2, QTGAL, QTMAN, QTRT2, R3HCC1, R3HDM1, R3HDM2, R3HDM2-DT, R3HDM4, RAB10, RAB11A, RAB11B, RAB11B-AS1, RAB11FIP1, RAB11FIP2, RAB11FIP3,
RAB11FIP5, RAB12, RAB13, RAB14, RAB15, RAB17, RAB17-DT, RAB18, RAB1A, RAB1B, RAB20, RAB21, RAB22A, RAB23, RAB24, RAB26, RAB27A, RAB27B, RAB28, RAB29, RAB2A, RAB2B, RAB30, RAB30-DT, RAB31,
RAB32, RAB34, RAB35, RAB35-AS1, RAB37, RAB39A, RAB39B, RAB3A, RAB3C, RAB3D, RAB3GAP2, RAB3IL1, RAB3IP, RAB3IP-DT, RAB40B, RAB40C, RAB43, RAB44, RAB4A, RAB4A-AS1, RAB4B, RAB5A, RAB5B, RAB5C, RAB5IF,
RAB6A, RAB6B, RAB6C-AS1, RAB6D, RAB7A, RAB7B, RAB8A, RAB8B, RAB9A, RABAC1, RABEP1, RABEP2, RABEPK, RABGAP1, RABGAP1L, RABGAP1L-DT, RABGEF1, RABGGTA, RABGGTB, RABL2A, RABL2B, RABL3, RABL6, RAC1, RAC2,
RAC3, RACGAP1, RACK1, RAD1, RAD17, RAD18, RAD21, RAD21-AS1, RAD21L1, RAD23A, RAD23B, RAD50, RAD51, RAD51-AS1, RAD51AP1, RAD51AP2, RAD51B, RAD51C, RAD51D, RAD52, RAD54B, RAD54L, RAD9A, RAD9B, RADIL,
RAE1, RAET1E, RAET1E-AS1, RAET1G, RAET1K, RAET1L, RAF1, RAG1, RAI1, RAI14, RALA, RALB, RALBP1, RALGAPA1, RALGAPA2, RALGAPB, RALGDS, RALGPS1, RALGPS2, RALY, RAMAC, RAMP1, RAMP2, RAN, RANBP1,
RANBP17, RANBP2, RANBP3, RANBP3-DT, RANBP6, RANBP9, RANGAP1, RANGRF, RAP1A, RAP1B, RAP1GAP, RAP1GAP2, RAP1GDS1, RAP2A, RAP2B, RAP2C, RAP2C-AS1, RAPGEF1, RAPGEF2, RAPGEF3, RAPGEF4, RAPGEF5, RAPGEF6, RAPGEFL1, RAPH1,
RARA, RARA-AS1, RARB, RARG, RARS1, RARS2, RASA1, RASA2, RASA3, RASA4, RASAL1, RASAL2, RASAL2-AS1, RASAL3, RASD1, RASD2, RASGEF1A, RASGEF1B, RASGEF1C, RASGRF1, RASGRP1, RASGRP2, RASGRP3, RASGRP4, RASIP1,
RASL10A, RASL10B, RASL11A, RASL11B, RASSF1, RASSF1-AS1, RASSF2, RASSF3, RASSF3-AS1, RASSF4, RASSF5, RASSF7, RASSF8, RASSF8-AS1, RASSF9, RAVER1, RAVER2, RAX, RB1, RB1-DT, RB1CC1, RBAK, RBAK-RBAKDN, RBBP4, RBBP5,
RBBP6, RBBP7, RBBP8, RBBP8NL, RBBP9, RBCK1, RBFA, RBFOX2, RBFOX3, RBIS, RBKS, RBL1, RBL2, RBM10, RBM11P1, RBM12, RBM12B, RBM12B-DT, RBM14, RBM14-RBM4, RBM15, RBM15-AS1, RBM15B, RBM17, RBM18,
RBM19, RBM20, RBM22, RBM25, RBM26, RBM26-AS1, RBM27, RBM27-POU4F3, RBM28, RBM3, RBM33, RBM33-DT, RBM34, RBM38, RBM39, RBM4, RBM42, RBM43, RBM45, RBM47, RBM48, RBM4B, RBM5, RBM6, RBM7,
RBM8A, RBMS1, RBMS2, RBMS3, RBMX, RBMXL1, RBP4, RBPJ, RBPMS, RBSN, RBX1, RC3H1, RC3H1-DT, RC3H2, RCAN1, RCAN3, RCBTB2, RCC1, RCC1L, RCC2, RCC2-AS1, RCCD1, RCE1, RCHY1, RCN1,
RCN2, RCN3, RCOR1, RCOR2, RCOR3, RCSD1, RDH10, RDH10-AS1, RDH11, RDH12, RDH13, RDH14, RDH5, RDM1, RDM1P5, RDUR, RDX, RECQL4, RECQL5, REEP1, REEP2, REEP4, REEP5, REEP6, REL,
REL-DT, RELA, RELB, RELCH, RELL1, RELT, REM2, REN, RENBP, REPIN1, REPIN1-AS1, REPS1, REPS2, RER1, RERE, RERG, RERG-AS1, RERGL, RESF1, REST, RET, RETREG1, RETREG2, RETREG3, RETSAT,
REV1, REV3L, REX1BD, REXO1, REXO2, REXO4, REXO5, RF02164, RFC1, RFC2, RFC3, RFC4, RFC5, RFESD, RFFL, RFK, RFNG, RFPL2, RFT1, RFTN1, RFWD3, RFX1, RFX2, RFX2-AS1, RFX3,
RFX5, RFX5-AS1, RFX7, RFX8, RFXANK, RGCC, RGL1, RGL2, RGL3, RGL4, RGMA, RGMB, RGMB-AS1, RGP1, RGPD8, RGS1, RGS10, RGS12, RGS14, RGS16, RGS18, RGS19, RGS2, RGS20, RGS22,
RGS3, RGS4, RGS5, RGS6, RGS9, RGS9BP, RGSL1, RHAG, RHBDD1, RHBDD2, RHBDD3, RHBDF1, RHBDF2, RHBDL1, RHBDL2, RHBDL3, RHBG, RHCE, RHEB, RHEBL1, RHEX, RHNO1, RHOA, RHOB, RHOBTB1,
RHOBTB2, RHOBTB2-AS1, RHOBTB3, RHOC, RHOF, RHOG, RHOH, RHOQ, RHOT1, RHOT2, RHOV, RHOXF1-AS1, RHOXF1P1, RHPN1, RHPN1-AS1, RHPN2, RIBC1, RIBC2, RIC1, RIC8A, RIC8B, RICTOR, RIDA, RIF1, RIGI,
RIIAD1, RILP, RILPL1, RILPL2, RIMBP3, RIMKLB, RIMOC1, RIMS2, RIMS3, RIN1, RIN2, RIN3, RING1, RINL, RINT1, RIOK1, RIOK2, RIOK3, RIOX1, RIOX2, RIPK1, RIPK2, RIPOR1, RIPOR2, RIPOR3-AS1,
RIT1, RITA1, RLBP1, RLF, RLIG1, RLIM, RLIMP1, RMC1, RMDN1, RMDN2, RMDN3, RMI1, RMI2, RMND1, RMND5A, RMND5B, RMP24, RMP64, RN7SK, RN7SKP11, RN7SKP114, RN7SKP116, RN7SKP123, RN7SKP13, RN7SKP134,
RN7SKP168, RN7SKP175, RN7SKP190, RN7SKP192, RN7SKP223, RN7SKP235, RN7SKP241, RN7SKP273, RN7SKP276, RN7SKP4, RN7SKP44, RN7SKP91, RN7SKP92, RN7SKP94, RN7SL1, RN7SL108P, RN7SL126P, RN7SL145P, RN7SL187P, RN7SL2, RN7SL241P, RN7SL254P, RN7SL3, RN7SL30P, RN7SL326P,
RN7SL328P, RN7SL346P, RN7SL371P, RN7SL380P, RN7SL385P, RN7SL38P, RN7SL391P, RN7SL408P, RN7SL446P, RN7SL451P, RN7SL45P, RN7SL473P, RN7SL496P, RN7SL499P, RN7SL519P, RN7SL521P, RN7SL523P, RN7SL525P, RN7SL531P, RN7SL570P, RN7SL592P, RN7SL600P, RN7SL615P, RN7SL635P, RN7SL646P,
RN7SL653P, RN7SL672P, RN7SL684P, RN7SL688P, RN7SL692P, RN7SL698P, RN7SL736P, RN7SL738P, RN7SL741P, RN7SL75P, RN7SL769P, RN7SL824P, RN7SL831P, RN7SL832P, RN7SL89P, RNA5S11, RNA5S12, RNA5S17, RNA5SP122, RNA5SP139, RNA5SP146, RNA5SP152, RNA5SP155, RNA5SP158, RNA5SP162,
RNA5SP168, RNA5SP174, RNA5SP18, RNA5SP196, RNA5SP20, RNA5SP201, RNA5SP204, RNA5SP208, RNA5SP21, RNA5SP22, RNA5SP222, RNA5SP237, RNA5SP240, RNA5SP243, RNA5SP273, RNA5SP277, RNA5SP283, RNA5SP298, RNA5SP30, RNA5SP324, RNA5SP331, RNA5SP351, RNA5SP362, RNA5SP390, RNA5SP41,
RNA5SP429, RNA5SP437, RNA5SP44, RNA5SP440, RNA5SP442, RNA5SP448, RNA5SP456, RNA5SP478, RNA5SP493, RNA5SP499, RNA5SP53, RNA5SP60, RNA5SP72, RNA5SP89, RNA5SP96, RNASE1, RNASE11, RNASE13, RNASE2, RNASE3, RNASE4, RNASE6, RNASE9, RNASEH1, RNASEH1-DT,
RNASEH2A, RNASEH2B, RNASEH2C, RNASEK, RNASEK-C17orf49, RNASEL, RNASET2, RND1, RND2, RND3, RNF10, RNF11, RNF111, RNF113A, RNF114, RNF115, RNF121, RNF122, RNF123, RNF125, RNF126, RNF13, RNF130, RNF135, RNF138,
RNF139, RNF139-DT, RNF14, RNF141, RNF144A, RNF144B, RNF145, RNF146, RNF149, RNF150, RNF152, RNF157, RNF166, RNF168, RNF17, RNF175, RNF181, RNF182, RNF185, RNF186-AS1, RNF187, RNF19A, RNF19B, RNF2, RNF20,
RNF207, RNF208, RNF212, RNF212B, RNF213, RNF213-AS1, RNF214, RNF215, RNF216, RNF216P1, RNF217, RNF220, RNF223, RNF224, RNF225, RNF227, RNF24, RNF25, RNF31, RNF32, RNF32-DT, RNF34, RNF38, RNF4, RNF40,
RNF41, RNF43, RNF44, RNF5, RNF6, RNF7, RNF8, RNFT1, RNFT1-DT, RNFT2, RNGTT, RNH1, RNMT, RNPC3-DT, RNPEP, RNPEPL1, RNPS1, RNU1-1, RNU1-103P, RNU1-123P, RNU1-19P, RNU1-38P, RNU1-5P, RNU1-6P, RNU1-78P,
RNU1-8P, RNU11, RNU12, RNU2-17P, RNU2-24P, RNU2-34P, RNU2-37P, RNU2-4P, RNU2-52P, RNU2-63P, RNU2-6P, RNU4-10P, RNU4-2, RNU4-28P, RNU4-38P, RNU4-41P, RNU4-59P, RNU4-60P, RNU4-75P, RNU4-83P, RNU4-92P, RNU4-9P, RNU4ATAC, RNU4ATAC11P, RNU5A-1,
RNU5A-8P, RNU5B-1, RNU5B-4P, RNU5D-1, RNU5E-4P, RNU5F-1, RNU5F-7P, RNU6-1, RNU6-1004P, RNU6-1013P, RNU6-1021P, RNU6-1028P, RNU6-1031P, RNU6-1034P, RNU6-1036P, RNU6-1039P, RNU6-1068P, RNU6-107P, RNU6-1105P, RNU6-1110P, RNU6-112P, RNU6-1131P, RNU6-1137P, RNU6-1160P, RNU6-117P,
RNU6-1209P, RNU6-1213P, RNU6-1216P, RNU6-1219P, RNU6-1227P, RNU6-1230P, RNU6-1231P, RNU6-1257P, RNU6-1262P, RNU6-1276P, RNU6-1299P, RNU6-1306P, RNU6-1310P, RNU6-1320P, RNU6-1324P, RNU6-1327P, RNU6-163P, RNU6-169P, RNU6-188P, RNU6-189P, RNU6-195P, RNU6-2, RNU6-20P, RNU6-218P, RNU6-220P,
RNU6-230P, RNU6-237P, RNU6-266P, RNU6-268P, RNU6-269P, RNU6-288P, RNU6-29P, RNU6-313P, RNU6-316P, RNU6-327P, RNU6-354P, RNU6-363P, RNU6-369P, RNU6-378P, RNU6-398P, RNU6-401P, RNU6-411P, RNU6-430P, RNU6-433P, RNU6-466P, RNU6-470P, RNU6-495P, RNU6-501P, RNU6-506P, RNU6-531P,
RNU6-535P, RNU6-553P, RNU6-554P, RNU6-559P, RNU6-563P, RNU6-564P, RNU6-565P, RNU6-566P, RNU6-570P, RNU6-611P, RNU6-628P, RNU6-638P, RNU6-63P, RNU6-643P, RNU6-652P, RNU6-653P, RNU6-678P, RNU6-696P, RNU6-724P, RNU6-728P, RNU6-742P, RNU6-743P, RNU6-750P, RNU6-752P, RNU6-768P,
RNU6-784P, RNU6-797P, RNU6-8, RNU6-800P, RNU6-821P, RNU6-833P, RNU6-841P, RNU6-85P, RNU6-869P, RNU6-88P, RNU6-9, RNU6-920P, RNU6-927P, RNU6-92P, RNU6-933P, RNU6-947P, RNU6-950P, RNU6-951P, RNU6-954P, RNU6-960P, RNU6-990P, RNU6-992P, RNU6-993P, RNU6ATAC, RNU6ATAC12P,
RNU6ATAC32P, RNU6ATAC34P, RNU7-1, RNU7-11P, RNU7-124P, RNU7-148P, RNU7-169P, RNU7-200P, RNU7-20P, RNU7-27P, RNU7-35P, RNU7-55P, RNU7-6P, RNU7-73P, RNU7-97P, RNVU1-14, RNVU1-15, RNVU1-18, RNVU1-19, RNVU1-21, RNVU1-22, RNVU1-23, RNVU1-26, RNVU1-28, RNVU1-2A,
RNVU1-3, RNVU1-31, RNVU1-32, RNVU1-34, RNVU1-4, RNY1, RNY3, RNY3P1, RNY3P11, RNY4P20, RO60, ROBO1, ROBO3, ROBO4, ROCK1, ROCK1P1, ROCK2, ROGDI, ROM1, ROMO1, ROPN1L, ROR1-AS1, ROR2, RORA-AS1, RORC,
ROS1, RP1, RP1L1, RP9, RP9P, RPA1, RPA3, RPAIN, RPAP1, RPAP2, RPAP3, RPE, RPF2, RPGR, RPGRIP1, RPGRIP1L, RPH3AL, RPH3AL-AS1, RPIA, RPL10, RPL10A, RPL10AP4, RPL10P15, RPL11, RPL11P3,
RPL12, RPL12P12, RPL12P23, RPL13, RPL13A, RPL13AP20, RPL13AP27, RPL13P, RPL13P5, RPL14, RPL15, RPL15P11, RPL15P20, RPL17, RPL17-C18orf32, RPL17P15, RPL17P41, RPL18, RPL18A, RPL18AP14, RPL18AP16, RPL18AP4, RPL19, RPL19P14, RPL21P117,
RPL21P126, RPL21P18, RPL21P2, RPL21P78, RPL21P87, RPL21P91, RPL21P92, RPL22, RPL22L1, RPL22P19, RPL23, RPL23A, RPL23AP21, RPL23AP5, RPL23AP6, RPL23AP7, RPL23AP77, RPL23AP79, RPL23AP82, RPL24, RPL26, RPL26L1, RPL26L1-AS1, RPL26P5, RPL27,
RPL27A, RPL27P11, RPL29, RPL29P34, RPL3, RPL30, RPL30P12, RPL31, RPL31P24, RPL31P29, RPL31P43, RPL31P58, RPL32, RPL32P3, RPL32P30, RPL32P6, RPL34P23, RPL34P5, RPL35, RPL35A, RPL35AP17, RPL35AP3, RPL36, RPL36A, RPL36A-HNRNPH2,
RPL36AL, RPL36AP14, RPL36AP35, RPL36P1, RPL36P10, RPL36P11, RPL37, RPL37A, RPL37A-DT, RPL37P9, RPL38, RPL39L, RPL4, RPL41, RPL4P6, RPL5, RPL5P11, RPL5P28, RPL5P7, RPL6, RPL7, RPL7A, RPL7AP37, RPL7AP47, RPL7AP57,
RPL7AP60, RPL7AP82, RPL7AP83, RPL7L1, RPL7L1P21, RPL7P17, RPL7P23, RPL7P25, RPL7P3, RPL8, RPL8P5, RPL9, RPL9P14, RPLP0, RPLP0P10, RPLP0P2, RPLP0P3, RPLP1, RPLP1P13, RPLP2, RPLP2P4, RPN1, RPN2, RPP14, RPP21,
RPP25L, RPP30, RPP38, RPP40, RPPH1, RPRD1A, RPRD1B, RPRD2, RPRM, RPS10, RPS10-NUDT3, RPS10P12, RPS10P3, RPS11, RPS11P4, RPS12, RPS13, RPS14, RPS14P1, RPS14P10, RPS15, RPS15A, RPS15AP1, RPS15AP29, RPS15AP30,
RPS16, RPS17, RPS17P1, RPS17P6, RPS17P7, RPS18, RPS18P1, RPS19, RPS19BP1, RPS2, RPS20, RPS20P20, RPS20P25, RPS20P28, RPS20P29, RPS21, RPS21-DT, RPS23P3, RPS24, RPS24P12, RPS24P5, RPS25, RPS25P10, RPS26, RPS26P27,
RPS26P59, RPS26P9, RPS27, RPS27A, RPS27AP6, RPS27L, RPS27P30, RPS28, RPS29, RPS2P36, RPS2P37, RPS2P46, RPS3, RPS3A, RPS3AP10, RPS3AP18, RPS4X, RPS4XP16, RPS5, RPS5P5, RPS6, RPS6KA1, RPS6KA2, RPS6KA2-IT1, RPS6KA3,
RPS6KA4, RPS6KA5, RPS6KB1, RPS6KB2, RPS6KC1, RPS6KL1, RPS6P17, RPS6P8, RPS7, RPS7P1, RPS8, RPS9, RPS9P3, RPSA, RPSAP31, RPSAP40, RPSAP46, RPSAP52, RPSAP74, RPTOR, RPUSD1, RPUSD2, RPUSD3, RPUSD4, RRAD,
RRAGA, RRAGB, RRAGC, RRAGC-DT, RRAGD, RRAS, RRAS2, RRBP1, RREB1, RRM1, RRM2, RRM2B, RRN3, RRN3P1, RRN3P3, RRP1, RRP12, RRP15, RRP1B, RRP36, RRP7BP, RRP8, RRP9, RRS1, RRS1-DT,
RSAD1, RSAD2, RSBN1, RSBN1L, RSF1, RSL1D1, RSL24D1, RSPH1, RSPH1-DT, RSPH14, RSPH3, RSPH4A, RSPH9, RSPO1, RSPO2, RSPRY1, RSRC1, RSRC2, RSRP1, RSU1, RTBDN-AS1, RTCA, RTCB, RTEL1, RTF1,
RTF2, RTKN, RTKN2, RTL10, RTL3, RTL6, RTL8A, RTL8B, RTL9, RTN2, RTN4, RTN4IP1, RTN4R, RTN4RL1, RTN4RL2, RTP4, RTRAF, RTTN, RUBCN, RUBCNL, RUFY1, RUFY2, RUFY3, RUFY4, RUMY1,
RUMY2, RUMY4, RUNDC1, RUNDC3A, RUNDC3B, RUNX1T1, RUNX2, RUNX3, RUSC1, RUSC1-AS1, RUSC2, RUSF1, RUSF1-DT, RUVBL1, RUVBL1-AS1, RUVBL2, RWDD1, RWDD2A, RWDD2B, RWDD3, RWDD3-DT, RWDD4, RXFP1, RXFP4, RXRA,
RYK, RYR1, RYR3, S100A1, S100A10, S100A11, S100A12, S100A13, S100A14, S100A16, S100A2, S100A3, S100A4, S100A5, S100A6, S100A8, S100A9, S100P, S100PBP, S100Z, S1PR1, S1PR2, S1PR3, S1PR4, S1PR5,
SAAL1, SAC3D1, SACK1A, SACK1A-AS1, SACK1D, SACK1E, SACK1F, SACK1G, SACK1H, SACM1L, SAE1, SAFB, SAFB2, SAG, SAILR, SALL2, SALL4, SAMD10, SAMD11, SAMD12, SAMD13, SAMD14, SAMD15, SAMD3, SAMD4A,
SAMD4B, SAMD5, SAMD8, SAMD9, SAMM50, SAMMSON, SAMSN1, SAMSN1-AS1, SAMTOR, SANBR, SAP130, SAP18, SAP18P3, SAP30, SAP30-DT, SAP30BP, SAP30BP-AS1, SAP30L, SAP30L-AS1, SAPCD1, SAR1A, SAR1B, SARAF, SARDH, SARNP,
SARS1, SARS2, SART1, SART3, SASH1, SASH3, SASS6, SAT1, SAT1-DT, SAT2, SATB1, SATB2, SATB2-AS1, SAV1, SAXO1, SAXO2, SAXO3, SAXO5, SAXO6, SBDS, SBDSP1, SBF1, SBF2, SBF2-AS1, SBK1,
SBK2, SBNO1, SBNO1-AS1, SBNO2, SBSN, SC5D, SCAANT1, SCAF1, SCAF11, SCAF4, SCAF8, SCAI, SCAMP1, SCAMP1-AS1, SCAMP2, SCAMP3, SCAMP4, SCAMP5, SCAND1, SCAND3, SCAP, SCAPER, SCARA3, SCARA5, SCARB1,
SCARB2, SCARF1, SCARF2, SCARNA16, SCARNA17, SCARNA2, SCAT1, SCAT2, SCAT8, SCCPDH, SCD, SCD5, SCFD1, SCFD2, SCG2, SCG3, SCG5, SCGB1A1, SCGB1D2, SCHIP1, SCIMP, SCIRT, SCLT1, SCMH1, SCMH1-DT,
SCML1, SCML2, SCN1A, SCN1B, SCN3A, SCN4A, SCN4B, SCN5A, SCN7A, SCN8A, SCN9A, SCNN1A, SCNN1G, SCO1, SCO2, SCOC, SCP2, SCPEP1, SCRIB, SCRN1, SCRN2, SCRT1, SCRT2, SCTR, SCTR-AS1,
SCUBE1, SCUBE1-AS1, SCUBE2, SCYL1, SCYL2, SCYL3, SDAD1, SDAD1P1, SDC1, SDC3, SDC4, SDCBP, SDCBP2, SDCCAG8, SDE2, SDF2, SDF2L1, SDF4, SDHA, SDHAF1, SDHAF2, SDHAF3, SDHAF4, SDHAP1, SDHAP2,
SDHAP4, SDHB, SDHC, SDK1, SDK2, SDR39U1, SDS, SDSL, SEC11A, SEC11C, SEC13, SEC14L1, SEC14L2, SEC14L4, SEC14L5, SEC16A, SEC1P, SEC22A, SEC22B, SEC22C, SEC23A, SEC23A-AS1, SEC23B, SEC24A, SEC24B,
SEC24B-AS1, SEC24C, SEC24D, SEC31A, SEC61A1, SEC61A2, SEC61B, SEC61G, SEC61G-DT, SEC62, SEC63, SECISBP2, SECISBP2L, SECTM1, SEH1L, SEL1L, SEL1L2, SEL1L3, SELENBP1, SELENOF, SELENOH, SELENOI, SELENOK, SELENOM, SELENON,
SELENOO, SELENOOLP, SELENOS, SELENOV, SELENOW, SELL, SELPLG, SEM1, SEMA3A, SEMA3B, SEMA3C, SEMA3D, SEMA3F, SEMA3G, SEMA4A, SEMA4B, SEMA4C, SEMA4D, SEMA4F, SEMA4G, SEMA5B, SEMA6A, SEMA6B, SEMA6C, SEMA7A,
SEMG1, SENCR, SENP1, SENP2, SENP5, SENP6, SENP7, SENP8, SEPHS1, SEPHS2, SEPSECS, SEPTIN1, SEPTIN10, SEPTIN11, SEPTIN2, SEPTIN3, SEPTIN4, SEPTIN4-AS1, SEPTIN5, SEPTIN6, SEPTIN7, SEPTIN7-DT, SEPTIN7P1, SEPTIN7P13, SEPTIN7P9,
SEPTIN8, SEPTIN9, SEPTIN9-DT, SERBP1, SERF2, SERGEF, SERHL2, SERINC1, SERINC2, SERINC3, SERINC4, SERINC5, SERP1, SERPINA1, SERPINA2, SERPINB1, SERPINB2, SERPINB6, SERPINB7, SERPINB8, SERPINB9, SERPINE1, SERPINE2, SERPINF1, SERPINH1,
SERPINI1, SERTAD1, SERTAD2, SERTAD3, SERTAD3-AS1, SERTM2, SESN1, SESN2, SESTD1, SET, SETBP1, SETBP1-DT, SETD1A, SETD1B, SETD2, SETD3, SETD4, SETD5, SETD9, SETDB1, SETDB2, SETMAR, SETX, SEZ6, SEZ6L,
SEZ6L2, SF1, SF3A1, SF3A2, SF3A3, SF3B1, SF3B3, SF3B4, SF3B6, SFI1, SFMBT1, SFMBT2, SFN, SFPQ, SFR1, SFRP5, SFSWAP, SFT2D1, SFT2D2, SFT2D3, SFTA1P, SFTA2, SFTPC, SFTPD, SFXN1,
SFXN2, SFXN3, SFXN4, SFXN5, SGCA, SGCB, SGF29, SGIP1, SGK1, SGK2, SGK3, SGMS1, SGMS2, SGO1, SGO2, SGPL1, SGPP1, SGSH, SGSM1, SGSM3, SGTA, SGTB, SH2B1, SH2B2, SH2B3,
SH2D2A, SH2D3A, SH2D3C, SH2D4A, SH2D5, SH2D6, SH2D7, SH3BGR, SH3BGRL, SH3BGRL3, SH3BP1, SH3BP2, SH3BP4, SH3BP5, SH3BP5L, SH3D19, SH3GL1, SH3GL3, SH3GLB1, SH3GLB2, SH3KBP1, SH3PXD2A, SH3PXD2A-AS1, SH3PXD2B, SH3RF1,
SH3RF2, SH3RF3, SH3TC1, SH3TC2, SH3TC2-DT, SH3YL1, SHANK1, SHANK2, SHANK2-AS3, SHARPIN, SHB, SHBG, SHC1, SHC4, SHCBP1, SHE, SHF, SHFL, SHH, SHISA2, SHISA5, SHISA8, SHKBP1, SHLD1, SHLD2,
SHLD2P1, SHMT1, SHMT2, SHOC1, SHOC2, SHOX2, SHPK, SHPRH, SHQ1, SHROOM1, SHROOM2, SHROOM3, SHTN1, SIAE, SIAH1, SIAH2, SIDT1, SIDT2, SIGIRR, SIGLEC10, SIGLEC12, SIGLEC14, SIGLEC15, SIGLEC17P, SIGLEC5,
SIGLEC6, SIGLECL1, SIGMAR1, SIK2, SIK3, SIKE1, SIL1, SIM1, SIM2, SIMC1, SIN3A, SIN3B, SINHCAF, SIPA1, SIPA1L1, SIPA1L1-AS1, SIPA1L3, SIRAL1, SIRAL2, SIRPA, SIRPB1, SIRPB2, SIRPG, SIRPG-AS1, SIRT1,
SIRT2, SIRT3, SIRT4, SIRT5, SIRT6, SIRT7, SIVA1, SIX1, SIX4, SIX5, SKA1, SKA2, SKA3, SKAP2, SKI, SKIC2, SKIC3, SKIC8, SKIDA1, SKIL, SKP1, SLA, SLA2, SLAIN1, SLAIN2,
SLAMF1, SLAMF7, SLAMF8, SLAMF9, SLBP, SLC10A3, SLC10A7, SLC11A2, SLC12A2, SLC12A2-DT, SLC12A4, SLC12A5, SLC12A5-AS1, SLC12A6, SLC12A8, SLC12A9, SLC12A9-AS1, SLC14A1, SLC15A2, SLC15A3, SLC15A4, SLC16A1, SLC16A11, SLC16A13, SLC16A14,
SLC16A3, SLC16A5, SLC16A6, SLC16A7, SLC16A9, SLC17A2, SLC17A5, SLC17A8, SLC17A9, SLC18A1, SLC18B1, SLC19A1, SLC19A2, SLC1A3, SLC1A4, SLC1A5, SLC1A6, SLC20A1, SLC20A2, SLC22A11, SLC22A15, SLC22A16, SLC22A17, SLC22A20P, SLC22A23,
SLC22A31, SLC22A4, SLC22A5, SLC22A7, SLC23A1, SLC23A2, SLC23A3, SLC24A1, SLC24A2, SLC24A4, SLC25A1, SLC25A10, SLC25A12, SLC25A13, SLC25A14, SLC25A15, SLC25A16, SLC25A17, SLC25A18, SLC25A19, SLC25A20, SLC25A22, SLC25A23, SLC25A25, SLC25A26,
SLC25A27, SLC25A28, SLC25A29, SLC25A3, SLC25A30, SLC25A32, SLC25A33, SLC25A35, SLC25A36, SLC25A37, SLC25A39, SLC25A4, SLC25A40, SLC25A42, SLC25A43, SLC25A44, SLC25A45, SLC25A46, SLC25A5, SLC25A5-AS1, SLC25A51, SLC25A53, SLC25A6, SLC26A10P, SLC26A11,
SLC26A2, SLC26A6, SLC26A8, SLC26A9, SLC27A1, SLC27A2, SLC27A3, SLC27A4, SLC27A5, SLC28A2-AS1, SLC29A1, SLC29A2, SLC29A3, SLC29A4, SLC2A1, SLC2A1-DT, SLC2A11, SLC2A12, SLC2A13, SLC2A14, SLC2A3, SLC2A4, SLC2A4RG, SLC2A5, SLC2A9,
SLC2A9-AS1, SLC30A1, SLC30A4, SLC30A5, SLC30A6, SLC30A6-DT, SLC30A7, SLC30A9, SLC31A1, SLC31A2, SLC32A1, SLC33A1, SLC33A2, SLC34A1, SLC35A2, SLC35A3, SLC35A4, SLC35A5, SLC35B1, SLC35B2, SLC35B3, SLC35B4, SLC35C1, SLC35D1, SLC35D2,
SLC35D3, SLC35D4, SLC35E1, SLC35E2B, SLC35E3, SLC35E4, SLC35F2, SLC35F3, SLC35F5, SLC35F6, SLC35G1, SLC35G2, SLC35H1, SLC36A1, SLC36A3, SLC36A4, SLC37A1, SLC37A2, SLC37A3, SLC37A4, SLC38A1, SLC38A10, SLC38A12, SLC38A2, SLC38A2-AS1,
SLC38A4-AS1, SLC38A5, SLC38A6, SLC38A7, SLC38A9, SLC39A1, SLC39A10, SLC39A11, SLC39A13, SLC39A14, SLC39A3, SLC39A4, SLC39A6, SLC39A7, SLC39A8, SLC39A9, SLC3A2, SLC40A1, SLC41A1, SLC41A2, SLC41A3, SLC41A3-AS1, SLC43A1, SLC43A2, SLC43A3,
SLC44A1, SLC44A2, SLC44A3, SLC44A3-AS1, SLC44A4, SLC45A1, SLC45A2, SLC45A3, SLC45A4, SLC46A3, SLC47A1, SLC47A2, SLC48A1, SLC49A3, SLC49A4, SLC4A11, SLC4A1AP, SLC4A2, SLC4A3, SLC4A4, SLC4A5, SLC4A7, SLC4A8, SLC4A8-AS1, SLC50A1,
SLC51A, SLC51B, SLC52A2, SLC52A3, SLC5A2, SLC5A3, SLC5A4-AS1, SLC5A6, SLC60A1, SLC60A2, SLC60A2-DT, SLC61A1, SLC66A1, SLC66A2, SLC66A3, SLC67A1, SLC67A2, SLC68A1, SLC6A11, SLC6A12, SLC6A17, SLC6A4, SLC6A5, SLC6A6, SLC6A8,
SLC6A9, SLC71A1, SLC71A2, SLC71A3P, SLC75A1, SLC7A1, SLC7A10, SLC7A11, SLC7A2, SLC7A5, SLC7A5P1, SLC7A6, SLC7A6OS, SLC7A7, SLC8A1, SLC8A2, SLC8B1, SLC9A1, SLC9A3, SLC9A3-OT1, SLC9A3P2, SLC9A5, SLC9A6, SLC9A7, SLC9A7P1,
SLC9A8, SLC9B1, SLC9B2, SLC9C2, SLC9D1, SLCO2A1, SLCO2B1, SLCO3A1, SLCO4A1, SLCO4C1, SLEAR, SLF1, SLF2, SLFN11, SLFN12, SLFN12L, SLFN13, SLFN5, SLIRP, SLITRK5, SLMAP, SLPI, SLTM, SLU7, SLX4,
SLX4IP, SLX9, SMAD1, SMAD2, SMAD3, SMAD3-AS1, SMAD4, SMAD5, SMAD6, SMAD7, SMAD9, SMAGP, SMAP1, SMAP2, SMARCA1, SMARCA2, SMARCA4, SMARCAD1, SMARCAD1-DT, SMARCAL1, SMARCB1, SMARCC1, SMARCC2, SMARCD1, SMARCD2,
SMARCD3, SMARCE1, SMC1A, SMC1B, SMC2, SMC3, SMC4, SMC5, SMCHD1, SMCO1, SMCO2, SMCO4, SMCR8, SMDT1, SMG1, SMG1P1, SMG1P3, SMG1P4, SMG1P5, SMG5, SMG6, SMG7, SMG7-AS1, SMG8, SMG9
